Relations of Homo sapiens RBM22 in curated interaction databases, through Pathway Commons

RBM22 interacts with AATF (BioGRID) [PMID 31363146]; APBA1 (BioGRID) [PMID 33961781]; AQR (IntAct/BioGRID) [PMID 22365833, 28502770]; ARGLU1 (IntAct/BioGRID) [PMID 30698747, 33961781]; ARHGEF19 (IntAct/BioGRID) [PMID 32203420]; ARHGEF4 (IntAct/BioGRID) [PMID 32203420]; ATF1 (BioGRID) [PMID 35271311]; BAG4 (BioGRID) [PMID 34133714]; BARD1 (BioGRID) [PMID 22990118]; BCAR1 (BioGRID) [PMID 33001583]; BCAS2 (IntAct/BioGRID) [PMID 28502770, 33961781, 34133714]; BICD2 (BioGRID) [PMID 34133714]; BIRC3 (BioGRID) [PMID 30948266]; BMI1 (BioGRID) [PMID 34133714]; BUD31 (IntAct) [PMID 28502770]; CARNMT1 (BioGRID) [PMID 26186194]; CASC3 (IntAct) [PMID 28502770]; CCDC12 (BioGRID) [PMID 33961781]; CD2BP2 (BioGRID) [PMID 35271311]; CD44 (IntAct/BioGRID) [PMID 28514442]; CDC40 (IntAct) [PMID 28502770]; CDC5L (IntAct/BioGRID) [PMID 28502770, 29395067]; CEP55 (IntAct/BioGRID) [PMID 25416956, 32296183, 34133714]; CGA (BioGRID) [PMID 33961781]; COQ7 (BioGRID) [PMID 22246180].
RBM22 interacts with CPSF6 (BioGRID) [PMID 35271311]; CRNKL1 (IntAct) [PMID 28502770]; CTBP1 (BioGRID) [PMID 34133714]; CUL3 (IntAct/BioGRID) [PMID 21145461, 35563538]; CUL4B (BioGRID) [PMID 28225217]; CWC15 (IntAct) [PMID 28502770]; CWC22 (IntAct) [PMID 28502770]; CYSRT1 (IntAct/BioGRID) [PMID 32296183]; DCPS (BioGRID) [PMID 29478914]; DDX39B (BioGRID) [PMID 35271311]; DDX41 (IntAct) [PMID 25920683]; DHX8 (IntAct) [PMID 28502770]; DMRTB1 (BioGRID) [PMID 34133714]; DNAJC17 (BioGRID) [PMID 33961781]; EFTUD2 (IntAct/BioGRID) [PMID 28502770, 33961781]; EIF4A3 (IntAct/BioGRID) [PMID 23084401, 28502770]; EIF4ENIF1 (BioGRID) [PMID 34133714]; ELAVL2 (IntAct/BioGRID) [PMID 28514442, 33961781]; ESR1 (IntAct/BioGRID) [PMID 31527615]; ESR2 (BioGRID) [PMID 29509190]; ESS2 (BioGRID) [PMID 34133714]; EXOSC7 (BioGRID) [PMID 34133714]; EXOSC8 (BioGRID) [PMID 34133714]; FOXJ2 (IntAct/BioGRID) [PMID 25609649]; FUS (BioGRID) [PMID 35271311].
RBM22 interacts with G3BP1 (IntAct/BioGRID) [PMID 26496610]; GIGYF1 (IntAct/BioGRID) [PMID 32296183]; GOLGA2 (IntAct/BioGRID) [PMID 32296183]; H4C1 (BioGRID) [PMID 30804502]; H4C11 (BioGRID) [PMID 30804502]; H4C12 (BioGRID) [PMID 30804502]; H4C13 (BioGRID) [PMID 30804502]; H4C14 (BioGRID) [PMID 30804502]; H4C15 (BioGRID) [PMID 30804502]; H4C16 (BioGRID) [PMID 30804502]; H4C2 (BioGRID) [PMID 30804502]; H4C3 (BioGRID) [PMID 30804502]; H4C4 (BioGRID) [PMID 30804502]; H4C5 (BioGRID) [PMID 30804502]; H4C6 (BioGRID) [PMID 30804502]; H4C8 (BioGRID) [PMID 30804502]; H4C9 (BioGRID) [PMID 30804502]; HDAC11 (IntAct/BioGRID) [PMID 23752268]; HNRNPA1 (BioGRID) [PMID 34079125]; HNRNPC (BioGRID) [PMID 33961781]; HNRNPCL1 (BioGRID) [PMID 33961781]; HNRNPUL1 (IntAct/BioGRID) [PMID 22365833]; HOMER3 (IntAct/BioGRID) [PMID 32296183]; HOOK1 (BioGRID) [PMID 34133714]; ISY1 (BioGRID) [PMID 33961781].
RBM22 interacts with ITSN2 (BioGRID) [PMID 32203420]; JUN (IntAct) [PMID 25609649]; KIAA1143 (IntAct/BioGRID) [PMID 28514442, 33961781]; KIF14 (BioGRID) [PMID 31586073]; KIFAP3 (IntAct/BioGRID) [PMID 26496610]; KRT31 (BioGRID) [PMID 34133714]; LMNA (BioGRID) [PMID 34079125]; LRRK2 (IntAct) [PMID 31046837]; LSM2 (BioGRID) [PMID 29395067]; LUC7L2 (BioGRID) [PMID 26186194]; MAGEA1 (IntAct/BioGRID) [PMID 26496610]; MAGOH (IntAct/BioGRID) [PMID 23084401]; MAGOHB (IntAct) [PMID 28502770]; MAP1LC3A (IntAct) [PMID 20562859]; MFSD10 (BioGRID) [PMID 22246180]; MYC (BioGRID) [PMID 29467282, 36424410]; MYCN (BioGRID) [PMID 35013218]; NCBP3 (IntAct) [PMID 32960270]; NCKIPSD (IntAct/BioGRID) [PMID 32296183]; NKAPD1 (IntAct/BioGRID) [PMID 28514442, 33961781]; NOA1 (BioGRID) [PMID 34133714]; NR2C2 (BioGRID) [PMID 30463901]; NR3C1 (BioGRID) [PMID 31182584]; NUP35 (BioGRID) [PMID 32344865]; NXF1 (BioGRID) [PMID 34133714].
RBM22 interacts with ODF2 (IntAct) [PMID 35709258]; OGT (BioGRID) [PMID 32994395]; PLEKHA4 (BioGRID) [PMID 31091453]; PLRG1 (IntAct) [PMID 28502770]; PML (BioGRID) [PMID 34795231]; PNN (IntAct/BioGRID) [PMID 28514442, 33961781]; PPIE (IntAct/BioGRID) [PMID 26186194, 27684187, 28514442, 33961781]; PPIL1 (IntAct/BioGRID) [PMID 28502770, 33961781]; PQBP1 (BioGRID) [PMID 34133714]; PRC1 (BioGRID) [PMID 34133714]; PRKN (BioGRID) [PMID 35256949, 35509820]; PRKRIP1 (IntAct) [PMID 28502770]; PRMT2 (IntAct) [PMID 35914814]; PRNP (IntAct/BioGRID) [PMID 18482256]; PRP4K (BioGRID) [PMID 35271311]; PRPF19 (IntAct/BioGRID) [PMID 28502770, 28514442, 33961781]; PRPF39 (BioGRID) [PMID 34133714]; PRPF6 (BioGRID) [PMID 34133714]; PRPF8 (IntAct/BioGRID) [PMID 28502770, 28515276, 34079125]; RALYL (IntAct/BioGRID) [PMID 26186194, 28514442, 33961781]; RANBP9 (BioGRID) [PMID 35833506]; RBFOX2 (IntAct/BioGRID) [PMID 22365833]; RBM39 (BioGRID) [PMID 28302793, 35271311]; RBM4 (IntAct/BioGRID) [PMID 22365833]; RBM42 (BioGRID) [PMID 35271311].
RBM22 interacts with RBM8A (IntAct) [PMID 28502770]; RBPMS (BioGRID) [PMID 34133714]; RECQL4 (BioGRID) [PMID 29229926]; RNU6-1 (BioGRID) [PMID 22246180]; RNU6-50P (BioGRID) [PMID 22246180]; RNU6-6P (BioGRID) [PMID 22246180]; SF3A1 (BioGRID) [PMID 35271311]; SF3A2 (BioGRID) [PMID 35271311]; SF3B1 (BioGRID) [PMID 35271311]; SLU7 (IntAct) [PMID 28502770]; SLX4 (BioGRID) [PMID 37071664]; SNIP1 (IntAct/BioGRID) [PMID 26186194, 28514442, 30404004, 33961781]; SNRNP200 (IntAct) [PMID 28502770]; SNRNP40 (IntAct/BioGRID) [PMID 28502770, 33961781, 37689310]; SNRPA (BioGRID) [PMID 34133714, 35271311]; SNRPA1 (IntAct/BioGRID) [PMID 28502770, 33961781]; SNRPB (IntAct/BioGRID) [PMID 28502770, 35271311]; SNRPB2 (IntAct/BioGRID) [PMID 28502770, 33961781, 35271311]; SNRPC (BioGRID) [PMID 35271311]; SNRPD1 (IntAct) [PMID 28502770]; SNRPD2 (IntAct) [PMID 28502770]; SNRPD3 (IntAct) [PMID 28502770]; SNRPE (IntAct/BioGRID) [PMID 28502770, 28514442, 33961781]; SNRPF (IntAct/BioGRID) [PMID 28502770, 28514442, 33961781, 35271311]; SNRPG (IntAct/BioGRID) [PMID 28502770, 28514442].
RBM22 interacts with SNRPGP15 (IntAct) [PMID 28514442]; SNW1 (IntAct/BioGRID) [PMID 28502770, 33961781, 34133714]; SRRM2 (IntAct) [PMID 28502770]; SRSF11 (BioGRID) [PMID 33961781]; SRSF3 (BioGRID) [PMID 33961781]; SRSF6 (BioGRID) [PMID 33961781]; SRSF7 (BioGRID) [PMID 33961781]; SSRP1 (BioGRID) [PMID 35271311]; STAU1 (BioGRID) [PMID 36232890]; STX6 (BioGRID) [PMID 22246180]; SUZ12 (BioGRID) [PMID 24457600]; SYF2 (IntAct/BioGRID) [PMID 28502770, 28514442, 33961781]; TERF2IP (BioGRID) [PMID 34079125]; TFIP11 (BioGRID) [PMID 34133714]; THOC1 (BioGRID) [PMID 35271311]; TLE3 (BioGRID) [PMID 37689310]; TNIP2 (BioGRID) [PMID 27609421]; TOP1 (BioGRID) [PMID 35271311]; TRIM67 (BioGRID) [PMID 36215168]; TSSC4 (IntAct/BioGRID) [PMID 26186194, 28514442, 33961781]; TXNL4A (BioGRID) [PMID 34133714]; U2AF2 (BioGRID) [PMID 35271311]; USB1 (IntAct/BioGRID) [PMID 26186194, 28514442, 33961781]; VIM (BioGRID) [PMID 34133714]; WBP4 (BioGRID) [PMID 34133714].
RBM22 interacts with WWOX (BioGRID) [PMID 30619736]; XAB2 (IntAct) [PMID 28502770]; YBX2 (BioGRID) [PMID 34133714]; YJU2B (BioGRID) [PMID 33961781]; YTHDF1 (BioGRID) [PMID 34133714]; YTHDF3 (BioGRID) [PMID 34133714]; ZC3H18 (BioGRID) [PMID 29298432]; ZFAND1 (BioGRID) [PMID 35831314]; ZNF131 (BioGRID) [PMID 26841866]; ZNF264 (IntAct/BioGRID) [PMID 28514442]; ZNF444 (IntAct/BioGRID) [PMID 26186194, 28514442, 33961781]; ZNF460 (BioGRID) [PMID 33961781]; ZRANB1 (BioGRID) [PMID 35944360].
RBM22 is in a complex with ACIN1 (CORUM) [PMID 12226669]; ALYREF (CORUM) [PMID 11991638, 12226669]; AQR (CORUM) [PMID 11991638, 12226669]; BCAS2 (CORUM) [PMID 12226669]; BUD13 (CORUM) [PMID 12226669]; BUD31 (CORUM) [PMID 12226669]; CACTIN (CORUM) [PMID 11991638, 12226669]; CD2BP2 (CORUM) [PMID 12226669]; CDC40 (CORUM) [PMID 11991638, 12226669]; CDC5L (CORUM) [PMID 11991638, 12226669]; CDK12 (CORUM) [PMID 12226669]; CFAP20 (CORUM) [PMID 12226669]; CIRBP (CORUM) [PMID 12226669]; CPSF6 (CORUM) [PMID 12226669]; CRNKL1 (CORUM) [PMID 11991638, 12226669]; CTNNBL1 (CORUM) [PMID 12226669]; CWC15 (CORUM) [PMID 11991638, 12226669]; CWC22 (CORUM) [PMID 11991638, 12226669]; CWC27 (CORUM) [PMID 11991638]; DDX17 (CORUM) [PMID 12226669]; DDX23 (CORUM) [PMID 11991638, 12226669]; DDX39B (CORUM) [PMID 12226669]; DDX3X (CORUM) [PMID 12226669]; DDX41 (CORUM) [PMID 11991638, 12226669]; DDX46 (CORUM) [PMID 12226669].
RBM22 is in a complex with DDX5 (CORUM) [PMID 11991638, 12226669]; DHX15 (CORUM) [PMID 12226669]; DHX16 (CORUM) [PMID 12226669]; DHX35 (CORUM) [PMID 11991638]; DHX38 (CORUM) [PMID 11991638, 12226669]; DHX8 (CORUM) [PMID 11991638, 12226669]; DHX9 (CORUM) [PMID 12226669]; DNAJC8 (CORUM) [PMID 12226669]; EFTUD2 (CORUM) [PMID 11991638, 12226669]; EIF4A3 (CORUM) [PMID 11991638, 12226669]; ESS2 (CORUM) [PMID 11991638, 12226669]; FRG1 (CORUM) [PMID 11991638]; GPATCH1 (CORUM) [PMID 11991638]; HNRNPA1 (CORUM) [PMID 11991638]; HNRNPA2B1 (CORUM) [PMID 11991638]; HNRNPA3 (CORUM) [PMID 11991638]; HNRNPC (CORUM) [PMID 11991638]; HNRNPF (CORUM) [PMID 11991638]; HNRNPH1 (CORUM) [PMID 11991638]; HNRNPK (CORUM) [PMID 11991638]; HNRNPM (CORUM) [PMID 11991638]; HNRNPR (CORUM) [PMID 11991638]; HNRNPU (CORUM) [PMID 11991638]; HTATSF1 (CORUM) [PMID 12226669]; IGF2BP3 (CORUM) [PMID 12226669].
RBM22 is in a complex with IK (CORUM) [PMID 12226669]; ISY1 (CORUM) [PMID 11991638, 12226669]; LSM2 (CORUM) [PMID 11991638, 12226669]; LSM3 (CORUM) [PMID 11991638, 12226669]; LSM4 (CORUM) [PMID 12226669]; LSM6 (CORUM) [PMID 12226669]; LSM7 (CORUM) [PMID 12226669]; LUC7L3 (CORUM) [PMID 12226669]; MAGOH (CORUM) [PMID 11991638, 12226669]; MFAP1 (CORUM) [PMID 12226669]; MOV10 (CORUM) [PMID 12226669]; MTREX (CORUM) [PMID 11991638, 12226669]; NCBP1 (CORUM) [PMID 12226669]; NCBP2 (CORUM) [PMID 12226669]; NUDT21 (CORUM) [PMID 12226669]; PABPC1 (CORUM) [PMID 11991638, 12226669]; PAXBP1 (CORUM) [PMID 12226669]; PLRG1 (CORUM) [PMID 11991638, 12226669]; PNN (CORUM) [PMID 11991638]; PPIE (CORUM) [PMID 11991638, 12226669]; PPIH (CORUM) [PMID 12226669]; PPIL1 (CORUM) [PMID 11991638, 12226669]; PPIL2 (CORUM) [PMID 12226669]; PPIL3 (CORUM) [PMID 11991638, 12226669]; PPM1G (CORUM) [PMID 12226669].
RBM22 is in a complex with PPWD1 (CORUM) [PMID 11991638, 12226669]; PRP4K (CORUM) [PMID 11991638, 12226669]; PRPF18 (CORUM) [PMID 12226669]; PRPF19 (CORUM) [PMID 11991638, 12226669]; PRPF3 (CORUM) [PMID 12226669]; PRPF31 (CORUM) [PMID 12226669]; PRPF4 (CORUM) [PMID 12226669]; PRPF40A (CORUM) [PMID 12226669]; PRPF6 (CORUM) [PMID 11991638, 12226669]; PRPF8 (CORUM) [PMID 11991638, 12226669]; PUF60 (CORUM) [PMID 12226669]; RALY (CORUM) [PMID 11991638]; RBM15 (CORUM) [PMID 12226669]; RBM17 (CORUM) [PMID 12226669]; RBM25 (CORUM) [PMID 12226669]; RBM39 (CORUM) [PMID 12226669]; RBM8A (CORUM) [PMID 11991638, 12226669]; RBMX (CORUM) [PMID 11991638]; RNPS1 (CORUM) [PMID 12226669]; SART1 (CORUM) [PMID 11991638, 12226669]; SF1 (CORUM) [PMID 12226669]; SF3A1 (CORUM) [PMID 11991638, 12226669]; SF3A2 (CORUM) [PMID 11991638, 12226669]; SF3A3 (CORUM) [PMID 11991638, 12226669]; SF3B1 (CORUM) [PMID 11991638, 12226669].
RBM22 is in a complex with SF3B2 (CORUM) [PMID 11991638, 12226669]; SF3B3 (CORUM) [PMID 11991638, 12226669]; SF3B4 (CORUM) [PMID 12226669]; SF3B6 (CORUM) [PMID 12226669]; SLU7 (CORUM) [PMID 11991638, 12226669]; SMNDC1 (CORUM) [PMID 12226669]; SMU1 (CORUM) [PMID 12226669]; SNRNP200 (CORUM) [PMID 11991638, 12226669]; SNRNP27 (CORUM) [PMID 12226669]; SNRNP40 (CORUM) [PMID 11991638, 12226669]; SNRNP70 (CORUM) [PMID 12226669]; SNRPA (CORUM) [PMID 12226669]; SNRPA1 (CORUM) [PMID 11991638, 12226669]; SNRPB (CORUM) [PMID 11991638, 12226669]; SNRPB2 (CORUM) [PMID 11991638, 12226669]; SNRPC (CORUM) [PMID 12226669]; SNRPD1 (CORUM) [PMID 11991638, 12226669]; SNRPD2 (CORUM) [PMID 11991638, 12226669]; SNRPD3 (CORUM) [PMID 11991638, 12226669]; SNRPE (CORUM) [PMID 11991638, 12226669]; SNRPF (CORUM) [PMID 11991638, 12226669]; SNRPG (CORUM) [PMID 11991638, 12226669]; SNU13 (CORUM) [PMID 12226669]; SNW1 (CORUM) [PMID 11991638, 12226669]; SPEN (CORUM) [PMID 12226669].
RBM22 is in a complex with SRRM1 (CORUM) [PMID 11991638, 12226669]; SRRM2 (CORUM) [PMID 11991638, 12226669]; SRRT (CORUM) [PMID 12226669]; SRSF1 (CORUM) [PMID 11991638, 12226669]; SRSF11 (CORUM) [PMID 12226669]; SRSF2 (CORUM) [PMID 12226669]; SRSF3 (CORUM) [PMID 12226669]; SRSF4 (CORUM) [PMID 12226669]; SRSF5 (CORUM) [PMID 12226669]; SRSF6 (CORUM) [PMID 12226669]; SRSF7 (CORUM) [PMID 12226669]; SRSF9 (CORUM) [PMID 12226669]; SYF2 (CORUM) [PMID 11991638, 12226669]; SYNCRIP (CORUM) [PMID 11991638]; TCERG1 (CORUM) [PMID 12226669]; TFIP11 (CORUM) [PMID 11991638, 12226669]; THOC1 (CORUM) [PMID 12226669]; THOC2 (CORUM) [PMID 12226669]; THOC3 (CORUM) [PMID 12226669]; THOC5 (CORUM) [PMID 12226669]; THOC6 (CORUM) [PMID 12226669]; THOC7 (CORUM) [PMID 12226669]; TRA2B (CORUM) [PMID 12226669]; TRIR (CORUM) [PMID 12226669]; TXNL4A (CORUM) [PMID 12226669].
RBM22 is in a complex with U2AF1 (CORUM) [PMID 11991638, 12226669]; U2AF2 (CORUM) [PMID 12226669]; U2SURP (CORUM) [PMID 12226669]; USP39 (CORUM) [PMID 12226669]; VIRMA (CORUM) [PMID 12226669]; WBP11 (CORUM) [PMID 12226669]; WDR83 (CORUM) [PMID 11991638]; WTAP (CORUM) [PMID 12226669]; XAB2 (CORUM) [PMID 11991638, 12226669]; ZCCHC8 (CORUM) [PMID 11991638]; ZNF207 (CORUM) [PMID 12226669].